Organism: Candidozyma auris
Source: Gene Ontology annotations
Aspect: molecular function
Evidence codes: IEA electronic annotation

Genes annotated directly (2):
- CJI97_004103: enables, IEA
- CJI97_001511: enables, IEA

GO term: tryptophan-tRNA ligase activity
Catalysis of the reaction: ATP + L-tryptophan + tRNA(Trp) = AMP + diphosphate + L-tryptophanyl-tRNA(Trp).
Identifier: GO:0004830
Synonyms: tryptophanyl-tRNA synthetase activity
Parent terms: is a aminoacyl-tRNA ligase activity
